# Protein o-glcnacylation (POGLCN)

Organism: Drosophila melanogaster
Source: FlyBase metabolic pathways

Members (3):
- Eogt (EGF-domain O-GlcNAc transferase)
- sxc (super sex combs)
- Oga (O-GlcNAcase)

Identifier: FBgg0002104
Parent terms: subgroup of Protein o-glycosylation (POGLY)
